GO term: cellular response to prostaglandin E stimulus
Species: Sus scrofa
Database: Gene Ontology annotations
Description: Any process that results in a change in state or activity of a cell (in terms of movement, secretion, enzyme production, gene expression, etc.) as a result of a prostagladin E stimulus.
Identifier: GO:0071380
Parent terms: is a response to prostaglandin E; is a cellular response to prostaglandin stimulus; is a cellular response to alcohol; is a cellular response to ketone
Aspect: biological process
Evidence codes: IBA biological aspect of ancestor; IEA electronic annotation

Genes annotated directly (2):
- PTGER4 (prostaglandin E receptor 4): involved in, IBA
- PTGER2 (prostaglandin E receptor 2): involved in, IBA

Genes annotated directly: involved in, IEA (4):
- ADCY6 (adenylate cyclase 6)
- AKAP8 (A-kinase anchoring protein 8)
- SFRP1 (secreted frizzled related protein 1)
- CCL19 (C-C motif chemokine ligand 19)
